# cytoplasmic structure defective early emb

Organism: Caenorhabditis elegans
Source: WormBase phenotype annotations

Areas devoid of yolk granules throughout the embryo.

Genes whose perturbation gives this phenotype (20):
- csg-8: (allele) WBPaper00003469
- cta-1: (allele) WBPaper00003469
- cta-2: (allele) WBPaper00003469
- cta-3: (allele) WBPaper00003469
- cta-4: (allele) WBPaper00003469
- cta-5: (allele) WBPaper00003469
- did-2 (Charged multivesicular body protein 1b): (RNAi) WBPaper00025054
- hgrs-1 (Hepatocyte growth factor-regulated tyrosine kinase substrate): (RNAi) WBPaper00025054
- kin-19 (Casein kinase I isoform alpha): (RNAi) WBPaper00025054
- let-725: (allele) WBPaper00003469
- let-748: (allele) WBPaper00003469
- lis-1 (Lissencephaly-1 homolog): (RNAi) WBPaper00024358
- nmt-1 (Glycylpeptide N-tetradecanoyltransferase;putative glycylpeptide N-tetradecanoyltransferase): (RNAi) WBPaper00025054
- rack-1 (Small ribosomal subunit protein RACK1): (RNAi) WBPaper00025054
- trd-1 (Tetratricopeptide repeat-containing protein trd-1): (RNAi) WBPaper00025054
- tsg-101 (Tumor susceptibility gene 101 protein): (RNAi) WBPaper00025054
- usp-50 (ubiquitinyl hydrolase 1): (RNAi) WBPaper00025054
- vps-32.1 (Charged multivesicular body protein 4b): (RNAi) WBPaper00025054
- vps-37 (VPS37 C-terminal domain-containing protein): (RNAi) WBPaper00025054
- ZK1098.9 (uncharacterized protein): (RNAi) WBPaper00025054

Identifier: WBPhenotype:0000768
Parent terms: is a cytoplasmic morphology defective early emb
